GO term: DNA-dependent protein kinase activity
Species: Dictyostelium discoideum
Database: Gene Ontology annotations
Description: DNA dependent catalysis of the reaction: ATP + a protein = ADP + a phosphoprotein.
Identifier: GO:0004677
Parent terms: is a protein serine/threonine kinase activity
Aspect: molecular function
Evidence codes: IEA electronic annotation

Genes annotated directly (1):
- dnapkcs (DNA-dependent protein kinase subunit): enables, IEA
